GO term: multivesicular body membrane
Species: Bos taurus
Database: Gene Ontology annotations
Description: The lipid bilayer surrounding a multivesicular body.
Identifier: GO:0032585
Synonyms: multivesicular endosome membrane; MVB membrane; MVE membrane
Parent terms: is a late endosome membrane; part of multivesicular body
Aspect: cellular component
Evidence codes: IEA electronic annotation; ISS sequence or structural similarity

Genes annotated directly (3):
- CD63 (CD63 molecule): located in, ISS
- LAPTM4B (lysosomal protein transmembrane 4 beta): located in, IEA; ISS
- NSG2 (neuronal vesicle trafficking associated 2): located in, ISS; IEA

Genes annotated directly: located in, IEA (15):
- SORL1 (sortilin related receptor 1)
- CD300LG (CD300 molecule like family member g)
- PMEL (premelanosome protein)
- CHMP3 (charged multivesicular body protein 3)
- CHMP5 (charged multivesicular body protein 5)
- A0ABI0NSB2
- CHMP4A (charged multivesicular body protein 4A)
- TMEM9 (transmembrane protein 9)
- ATP13A2 (ATPase cation transporting 13A2)
- CHMP6 (charged multivesicular body protein 6)
- F1MY67
- CHMP4C (charged multivesicular body protein 4C)
- HGS (hepatocyte growth factor-regulated tyrosine kinase substrate)
- CHMP1B (charged multivesicular body protein 1B)
- NSG1 (neuronal vesicle trafficking associated 1)
